Organism: Bos taurus
Source: Gene Ontology annotations
Aspect: molecular function
Evidence codes: IBA biological aspect of ancestor; IEA electronic annotation

Genes annotated directly (3):
- NRP1 (neuropilin 1): enables, IBA; IEA
- PDGFRB: enables, IEA
- KDR (kinase insert domain receptor): enables, IEA

GO term: vascular endothelial growth factor binding
Binding to a vascular endothelial growth factor.
Identifier: GO:0038085
Synonyms: VEGF binding
Parent terms: is a growth factor binding
